# Heart Failure, Diastolic

Organism: Homo sapiens
Source: Harmonizome dataset DisGeNET Gene-Disease Associations
Set type: disease
Association: gene-disease associations curated from genetic association studies
Measurement: genetic association by data aggregation from genome-wide association and other genetic association studies

Genes (54):
- PIK3IP1 (phosphoinositide-3-kinase interacting protein 1)
- ACE (angiotensin I converting enzyme)
- AKIP1 (A-kinase interacting protein 1)
- PTP4A2 (protein tyrosine phosphatase 4A2)
- PLXND1 (plexin D1)
- AGT (angiotensinogen)
- MYBPC3 (myosin binding protein C3)
- AHSG (alpha 2-HS glycoprotein)
- PTPN3 (protein tyrosine phosphatase non-receptor type 3)
- FXYD3 (FXYD domain containing ion transport regulator 3)
- AGTR1 (angiotensin II receptor type 1)
- NUPR1 (nuclear protein 1, transcriptional regulator)
- REN (renin)
- SIPA1L1 (signal induced proliferation associated 1 like 1)
- FHL1 (four and a half LIM domains 1)
- TRDN (triadin)
- IL6 (interleukin 6)
- CYP27B1 (cytochrome P450 family 27 subfamily B member 1)
- MYH7 (myosin heavy chain 7)
- TTN (titin)
- SCGN (secretagogin, EF-hand calcium binding protein)
- ANKRD1 (ankyrin repeat domain 1)
- WDR45 (WD repeat domain 45)
- CCN2 (cellular communication network factor 2)
- MADD (MAP kinase activating death domain)
- MS4A6A (membrane spanning 4-domains A6A)
- APLN (apelin)
- ADRA1D (adrenoceptor alpha 1D)
- COL8A1 (collagen type VIII alpha 1 chain)
- ELK3 (ETS transcription factor ELK3)
- ANKRD23 (ankyrin repeat domain 23)
- SOCS3 (suppressor of cytokine signaling 3)
- CRP (C-reactive protein)
- HAMP (hepcidin antimicrobial peptide)
- CDC25B (cell division cycle 25B)
- ATP2A2 (ATPase sarcoplasmic/endoplasmic reticulum Ca2+ transporting 2)
- KANK2 (KN motif and ankyrin repeat domains 2)
- ALOX15 (arachidonate 15-lipoxygenase)
- COL6A1 (collagen type VI alpha 1 chain)
- TNF (tumor necrosis factor)
- MYH6 (myosin heavy chain 6)
- CREG1 (cellular repressor of E1A stimulated genes 1)
- SFRP1 (secreted frizzled related protein 1)
- FIBIN (fin bud initiation factor homolog)
- TGFB1 (transforming growth factor beta 1)
- NPPA (natriuretic peptide A)
- EPN3 (epsin 3)
- NPPB (natriuretic peptide B)
- PVALB (parvalbumin)
- COL4A1 (collagen type IV alpha 1 chain)
- KLF9 (KLF transcription factor 9)
- CCN1 (cellular communication network factor 1)
- CYRIB (CYFIP related Rac1 interactor B)
- CXCL3 (C-X-C motif chemokine ligand 3)

Link: https://www.disgenet.org/browser/0/1/0/C1135196
